# increased cyclin-dependent protein kinase activity during cellular response to pheromone

Organism: Schizosaccharomyces pombe
Source: PomBase single-locus phenotype annotations

A molecular function phenotype in which the observed rate of a cyclin-dependent protein kinase activity is increased during a cellular response to a pheromone.

Genes whose perturbation gives this phenotype (2):
- rum1 (CDK inhibitor Rum1): rum1delta (deletion, Western blot assay) PMID:9614176
- nuc2 (anaphase-promoting complex TPR lobe subcomplex subunit Apc3): nuc2-663 (amino_acid_mutation, Not assayed or wild type, Enzyme assay data) PMID:9614176

Identifier: FYPO:0006571
Parent terms: is a increased cyclin-dependent protein kinase activity
